flocculation: abnormal
Saccharomyces cerevisiae S288C, Saccharomyces Genome Database phenotype annotations

Adhesion and aggregation of cells in liquid culture to produce clumps of cells.

Genes whose perturbation gives this phenotype (3):
- ARV1 (sterol homeostasis protein ARV1): null, classical genetics, cells adhere to each other in clumps although wild-type strain is not flocculent PMID:26460143
- FLO11 (Flo11p): overexpression, classical genetics, decreased co-flocculation with H. opuntiae isolate Y1055 but not with isolate Y1056 PMID:26317200
- FLO5 (flocculin FLO5): overexpression, classical genetics, increased co-flocculation with the yeast M. fructicola but decreased co-flocculation with two differ PMID:26317200
